# ARCHS4 Cell-lines

Organism: Homo sapiens
Source: Enrichr library Enrichr Libraries Most Popular Genes
Set type: genes that appear most often in gene set libraries or data types
Resource: http://amp.pharm.mssm.edu/Enrichr

Genes (120):
F8A3 CAV1 GEM RIN3 GSPT2 ESRP1 ZNF415 RAB34 PCDHGC3 PDGFD DND1P1 ZNF804A SH3RF2 ARHGAP31 ITGA4 OAS2 GPR39 GALNT14 ETS1 VAV1 PLAAT4 MDFI CAPN14 GNG2 IFI16
LY75-CD302 ME3 MGLL MMP14 DPYSL3 HLA-DMB CARD11 CARD16 NSUN7 ARL4C GSDMD GNA15 LHFPL6 PSMB8 HDAC9 DAPP1 KIRREL1 CBR3 PCDHB10 PSMB9 DKK3 ARHGAP23 MBP SLFN11 LY75
SLC15A3 FLI1 GALNT18 IRF5 HLA-B ARHGDIB ENPP4 DENND2D COL4A1 FCMR BIK SNAI2 PARP10 EPSTI1 RTP4 FLG CLDN23 PADI1 TLR4 SPNS3 KRT80 ZFP28 TREX1 RUNX3 WNT10A
ITGA3 SAMD9L TNFRSF14 IFI44 BCL11A ST14 BATF ARHGEF5 DENND1C TOX PRDM8 FGD3 GBP3 MFSD2A HLA-K EMP1 STAC S100A6 CD44 HENMT1 TRPM2 NHLRC1 ELMO1 IGFBP3 SPINT2
KCNQ5 CMAHP APBB1IP MYOF ZFP3 LPAR1 HLA-DRA HLA-DRB1 FAM50B CD74 CD82 GPX7 RAC2 NRG1 PYCARD XKR6 DOCK10 MAP10 RELB ADRB2
